chorismate biosynthetic process
Escherichia coli K-12, Gene Ontology annotations

The chemical reactions and pathways resulting in the formation of the unsymmetrical ether derived from phosphoenolpyruvate and 5-phosphoshikimic acid formed as an intermediate in the biosynthesis of aromatic amino acids and many other compounds.

Identifier: GO:0009423
Synonyms: chorismate anabolism; chorismate biosynthesis; chorismate formation; chorismate synthesis; shikimate pathway
Parent terms: is a dicarboxylic acid biosynthetic process; is a chorismate metabolic process
Aspect: biological process
Evidence codes: IBA biological aspect of ancestor; IDA direct assay; IEA electronic annotation; IGI genetic interaction; IMP mutant phenotype

Genes annotated directly (5):
- aroK (shikimate kinase 1): acts upstream of or within, IGI with aroL PMID:1309529; IGI with aroL PMID:7883721 | involved in, IEA
- aroA (3-phosphoshikimate 1-carboxyvinyltransferase): acts upstream of or within, IDA PMID:4289188 | involved in, IBA; IEA
- ydiB (quinate/shikimate dehydrogenase): involved in, IBA; IEA
- aroC (chorismate synthase): acts upstream of or within, IDA PMID:8703965 | involved in, IBA; IEA
- aroE (shikimate dehydrogenase): acts upstream of or within, IMP PMID:12363343 | involved in, IBA; IEA

Genes annotated directly: involved in, IEA (6):
aroG, aroB, aroH, aroL, aroD, aroF
